# HELENALIN

Organism: Homo sapiens
Source: DGIdb

Targets (16):
- NFE2L2 (NFE2 like bZIP transcription factor 2): DTC
- GMNN (geminin DNA replication inhibitor): DTC
- EHMT2 (euchromatic histone lysine methyltransferase 2): DTC
- GLP1R (glucagon like peptide 1 receptor): DTC
- MDM2 (MDM2 proto-oncogene): DTC
- MAPT (microtubule associated protein tau): DTC
- GPR55 (G protein-coupled receptor 55): DTC
- ATXN2 (ataxin 2): DTC
- RGS4 (regulator of G protein signaling 4): DTC
- HTT (huntingtin): DTC
- SMAD3 (SMAD family member 3): DTC
- IDH1 (isocitrate dehydrogenase (NADP(+)) 1): DTC
- XBP1 (X-box binding protein 1): DTC
- AGTR1 (angiotensin II receptor type 1): DTC
- ATAD5 (ATPase family AAA domain containing 5): DTC
- NR2E3 (nuclear receptor subfamily 2 group E member 3): DTC
